# ICD10:L27

Organism: Homo sapiens
Source: DISEASES (Jensen lab), knowledge channel; confidence from 1 to 5

Genes annotated directly (7):
- ACTB (actin beta): confidence 2, AmyCo | confidence 4, AmyCo
- ACTG1 (actin gamma 1): confidence 2, AmyCo | confidence 4, AmyCo
- GSN (gelsolin): confidence 4, AmyCo | confidence 5, MedlinePlus
- KRT1 (keratin 1): confidence 3, AmyCo | confidence 4, AmyCo; UniProtKB-KW | confidence 5, MedlinePlus
- KRT14 (keratin 14): confidence 3, AmyCo | confidence 4, AmyCo; UniProtKB-KW | confidence 5, MedlinePlus
- KRT5 (keratin 5): confidence 3, AmyCo | confidence 4, AmyCo; UniProtKB-KW | confidence 5, MedlinePlus
- LGALS7 (galectin 7): confidence 2, AmyCo | confidence 4, AmyCo

Genes annotated directly: confidence 5, MedlinePlus (119):
ATP7A, BRAF, CTC1, HLA-DRA, PSENEN, UVSSA, KRT13, PIK3CA, CTLA4, KLRK1, HLA-DRB5, HLA-DQB1, MTHFR, ERCC6, ULBP3, CA12, IL16, NOTCH4, IFNG, PNPLA1, IL2RA, PYCR1, NIPAL4, ALDH18A1, ICOS,
TERC, ATP6AP2, NCSTN, USB1, CASP14, STX17, HLA-DMB, SPINK5, IL23R, IL31RA, ABCA12, TRAF1, HLA-DQB2, KRT4, ALOX12B, TLR1, PRDX5, FERMT1, ALOXE3, AIRE, POGLUT1, ATP6V1E1, CYP4F22, RAET1L, HLA-DRB1,
PLG, POFUT1, ANGPT1, ATP2C1, IL2, NLRP1, IL13, NOS3, MICA, MIF, HLA-B, PSEN1, HLA-DQA1, HLA-A, ATP6V0A2, FGFR2, TEK, IL4, GSTM1, ATP2A2, LTBP4, LTA, HSPA1B, F12, IKZF4,
TGM1, ELN, LIPN, RECQL4, PTPN22, IL1RN, BTNL2, CYP27B1, IL12B, HLA-DQA2, FLG, KNG1, NRAS, CTNNB1, TRAF3IP2, IL1B, HLA-C, ATP6V1A, ADGRE2, TNF, CLEC16A, CARD11, FBLN5, HLA-DPB1, IKBKG,
ERCC8, CYLD, KRT10, FGFR3, CERS3, OSMR, HRAS, TSBP1, SERPING1, CCL2, HS3ST6, CARD14, ERBB3, TGM5, MYOF, SH3BP2, KRAS, EFEMP2, ATP6AP1

Genes annotated directly: confidence 5, MedlinePlus | confidence 4, UniProtKB-KW (22):
- COL17A1 (collagen type XVII alpha 1 chain)
- COL7A1 (collagen type VII alpha 1 chain)
- DKC1 (dyskerin pseudouridine synthase 1)
- GJA1 (gap junction protein alpha 1)
- GJB3 (gap junction protein beta 3)
- GJB4 (gap junction protein beta 4)
- ITGA6 (integrin subunit alpha 6)
- ITGB4 (integrin subunit beta 4)
- KRT17 (keratin 17)
- KRT83 (keratin 83)
- LAMA3 (laminin subunit alpha 3)
- LAMB3 (laminin subunit beta 3)
- LAMC2 (laminin subunit gamma 2)
- NHP2 (NHP2 ribonucleoprotein)
- NOP10 (NOP10 ribonucleoprotein)
- PLEC (plectin)
- RTEL1 (regulator of telomere elongation helicase 1)
- SLURP1 (secreted LY6/PLAUR domain containing 1)
- SMARCAD1 (SNF2 related chromatin remodeling ATPase with DExD box 1)
- TERT (telomerase reverse transcriptase)
- TINF2 (TERF1 interacting nuclear factor 2)
- WRAP53 (WD repeat containing antisense to TP53)

Genes annotated directly: confidence 4, UniProtKB-KW (42):
- AAGAB (alpha and gamma adaptin binding protein)
- ABCB6 (ATP binding cassette subfamily B member 6 (LAN blood group))
- ACD (ACD shelterin complex subunit and telomerase recruitment factor)
- AQP5 (aquaporin 5)
- CAST (calpastatin)
- CD151 (CD151 molecule (Raph blood group))
- CTSC (cathepsin C)
- DCLRE1B (DNA cross-link repair 1B)
- DSG1 (desmoglein 1)
- DSP (desmoplakin)
- DST (dystonin)
- ENOSF1 (enolase superfamily member 1)
- EXPH5 (exophilin 5)
- GJB2 (gap junction protein beta 2)
- GJB6 (gap junction protein beta 6)
- ITGA3 (integrin subunit alpha 3)
- JUP (junction plakoglobin)
- KANK2 (KN motif and ankyrin repeat domains 2)
- KDSR (3-ketodihydrosphingosine reductase)
- KLHL24 (kelch like family member 24)
- KRT16 (keratin 16)
- KRT6A (keratin 6A)
- KRT6B (keratin 6B)
- KRT6C (keratin 6C)
- KRT9 (keratin 9)
- LORICRIN (loricrin cornified envelope precursor protein)
- MBTPS2 (membrane bound transcription factor peptidase, site 2)
- PARN (poly(A)-specific ribonuclease)
- PERP (p53 apoptosis effector related to PMP22)
- POMP (proteasome maturation protein)
- RHBDF2 (rhomboid 5 homolog 2)
- RSPO1 (R-spondin 1)
- SASH1 (SAM and SH3 domain containing 1)
- SERPINB7 (serpin family B member 7)
- SNAP29 (synaptosome associated protein 29)
- TAT (tyrosine aminotransferase)
- TRPM4 (transient receptor potential cation channel subfamily M member 4)
- TRPV3 (transient receptor potential cation channel subfamily V member 3)
- TUFT1 (tuftelin 1)
- TYMS (thymidylate synthetase)
- VPS33B (VPS33B late endosome and lysosome associated)
- WNT10A (Wnt family member 10A)

Genes annotated directly: confidence 4, AmyCo (11):
ACTA2, APCS, APOA1, APOA4, APOE, C3, C9, CST3, INS, LAMA1, SERPINA1
